FOXI1 (forkhead box I1)
Homo sapiens, ChEA3 tissue library, innate immunity

Content: genes co-expressed with the factor in samples of this tissue

Co-expressed genes (300):
OR56B4, LRRC37A14P, RP11-68D16.1, PRAMEF30P, CTA-246H3.8, RP11-733D4.2, SLC6A10P, PRR20FP, AL139333.1, LMOD2, SPMIP7, TRBV23OR9-2, AC012354.8, AC136612.1, RBBP8NL, SLC22A7, TRIML1, CTAGE13P, RP11-614F17.1, PHKG1P2, CHRM1, OR51A9P, RBMY1HP, SLC9B1P2, OR5H1,
RP11-1217F2.21, RBMY2QP, AP000403.3, HMGCS2, RBMY2KP, AC133551.1, AC138472.4, CTD-2526L21.3, FTLP13, RBMY2YP, OR56A7P, OR51A3P, RP11-315O8.1, AL591704.9, TP53TG3F, RP5-1193P9.2, SLC25A1P4, RP11-304C16.2, USP9YP25, OR10K1, RP11-304C16.3, KRTAP12-1, IL6RP1, RP11-468N14.4, RFPL4AP7,
OFD1P9Y, RP11-652G5.1, PHKBP2, PROP1, MED15P6, CT47A11, CRISP1, RP11-344A7.1, MOB1AP1, MRPL45P1, RP11-356O22.4, AC005033.6, RP11-459D22.1, AMMECR1LP1, TRIAP1P1, XXYAC-YR12DB5.1, POU5F1P7, OR14I1, OR5AQ1P, IGKV3-25, RP11-698E18.1, OR4F15, RPSAP35, IGHVIII-47-1, PNPLA4P1,
MARK2P5, RP11-654F3.1, GIMD1, FAM90A28P, COX7A2P2, CTD-2230M5.1, SEPTIN10P1, RP11-1072N2.4, OR1AA1P, RP11-513O17.1, RP11-359P18.6, RP11-355K23B.1, KRTAP29-1, CYCTP, OPN1MW3, RP1-81D8.5, RP11-321E2.12, RP11-1217F2.9, RP11-401F2.2, NDUFA12P1, RP11-626K17.5, RBMY2OP, OR52E3P, RP11-361A23.2, AC092642.1,
RP11-485B17.9, TSPY14P, C2orf69P2, CHRNB3, RP11-480G7.3, RP11-567B20.2, RP11-12L8.2, MTND2P4, FTH1P6, OR1E3, HIGD1AP8, AC002542.2, LRRC34P1, OR4N2, RP11-53M11.5, RP11-465I4.3, AC010095.6, SLC17A2, RP11-52B19.8, RP11-252O18.3, IGHV1OR21-1, KMT5AP1, CDIPTOSP, RP11-163O19.3, AC000374.1,
HNRNPA1P69, RP11-815J4.5, SLC35G3, MTND1P22, RP11-536C10.14, MTND2P30, ZYG11AP1, RP11-69I13.1, CTC-559E9.9, RP11-374I15.1, MTCO3P24, MTCO2P19, FEZF1, DDX43P2, CFHR5, KRTAP12-3, FEM1AP3, ZNF619P1, RP11-87O11.1, CTC-499B15.1, LDHBP3, RP11-738O11.13, OR4K12P, RP11-165D20.1, RP11-459D20.1,
SLC25A1P2, CA7, TPSG1, CTB-60B18.15, OR5G4P, ADH1A, AC005008.3, CGB2, RP11-640I15.2, RP4-808O4.2, OR4C11, AP000563.2, RP11-483E23.3, CTB-118P15.3, NF1P10, AC013262.1, RP11-1O7.1, RPL23AP39, MBD3L5, OR4T1P, FABP5P13, RP13-379L11.3, RP11-267C16.2, AC079355.1, OR5J2,
VHLL, AC092580.1, RP11-339A11.1, FAM90A15, DUXAP11, OR7E83P, YTHDF1P1, RBMX2P5, OR2T7, YPEL5P3, OR7E104P, CTD-2119L1.1, RP11-1180F24.1, OR2U1P, HMGB1P47, PSMC1P13, ANKRD30A, GS1-164F24.1, OR13C7, GPATCH11P1, AP000567.27, MAP1LC3P, SAGE2P, GC, GARS1P1,
RP3-323B6.1, RP11-350E12.6, BPIFB5P, RP11-571I18.2, RP11-452D12.1, AGGF1P9, RP11-715F10.6, AF277315.19, LIPK, IL20RA, MTND3P1, TERF1P1, RP11-118H4.3, RP11-1217F2.17, XKRYP6, RP4-785J1.1, RP11-180I4.1, OR6C4, RPL21P50, RP11-32D4.1, OR7E10P, RP11-146F11.2, OR6C68, INTS6P1, OR2A15P,
OTOR, RP11-403N16.5, OR10J6P, MAPKAPK5P1, CTD-2526A2.6, TSPY8, RPL36AP35, SHISA6, RP11-44I10.5, SNAI1P1, LA16C-2F2.5, MGAT4D, OR4A2P, SLC29A4P2, OR2A25, MTND2P31, GS1-388B5.4, UBQLN3, USP9YP27, SSTR4, SPANXN4, AC006335.6, U66059.29, IFNL4, CTD-2014N11.3,
UBTFL10, OR4D2, RP11-182N22.7, CTBP2P1, TARS2P1, OR7E24, AC078974.2, RP13-210D15.9, GMFBP1, UBE2V1P4, MTATP6P25, ZNF101P2, RPL5P25, ATP6V0A4, MTND5P29, LUZP4P1, RP4-799G3.1, TAS2R41, TPRX1P1, IGKV2OR2-7, IGKV2OR2-7D, RP11-402P6.2, PIEZO1P2, CTD-2014N11.1, RP11-723C11.2,
RP11-521F1.1, PHB1P5, FAM197Y9, TTR, CLRN3, VN1R25P, OR2A5, OFD1P6Y, CCK, OR9I2P, OR6C2, USP17L11, RP5-1114G22.1, CTC-470C15.1, RP11-321E2.5, C10orf120, CEACAMP11, AC015977.5, DHFRP2, OR7E36P, RP11-291C6.1, KRT82, RP11-342F21.1, LCE3E, PARP1P2
